Relations of Homo sapiens KDM7A in curated interaction databases, through Pathway Commons

KDM7A interacts with ACOT7 (BioGRID) [PMID 35008187]; BCL6 (BioGRID) [PMID 35008187]; KDM6B (IntAct/BioGRID) [PMID 24981860, 30224337]; VIRMA (BioGRID) [PMID 29507755].